acinar cell proliferation (GO:1990863)
Rattus norvegicus, miEAA, GO Annotations indirect mature

microRNAs (2):
rno-let-7a-5p, rno-miR-18a-5p
